Set: inflammatory bowel diseases
Species: Homo sapiens
Database: Harmonizome dataset GAD Gene-Disease Associations
Set type: disease
Association: gene-disease associations curated from genetic association studies
Measurement: genetic association by data aggregation from genome-wide association and other genetic association studies

Genes (39):
TLR4, ZMIZ1, SEMA6D, RBFOX1, LRRC61, NOD2, RASGRF1, TPMT, PRICKLE2, TNFSF15, SLC22A5, ALPK1, BRINP3, EPS8L2, HORMAD2, CLSTN2, CSMD2, STXBP4, TEC, NCF4, ATXN2L, CYLD, IL23R, SLC22A4, CACNA1C,
GALNTL6, NFKBIA, CIBAR2, CUX1, TOGARAM1, ZNF532, ATG16L1, ZGPAT, SULF2, ZNF432, RARRES2, TMTC2, CD14, SAG
